MDGA2
Homo sapiens, miEAA, miRTarBase mature

microRNAs (10):
- hsa-miR-1250-3p
- hsa-miR-153-5p
- hsa-miR-3180-5p
- hsa-miR-335-3p
- hsa-miR-335-5p
- hsa-miR-520a-5p
- hsa-miR-525-5p
- hsa-miR-5696
- hsa-miR-579-3p
- hsa-miR-664b-3p
